# CHLORPROTHIXENE

Organism: Homo sapiens
Source: Probes & Drugs

Targets (46):
- CHRM1 (cholinergic receptor muscarinic 1): antagonist; cellular pActivity 6.92
- DRD1 (dopamine receptor D1): antagonist; biochemical pActivity 8.52; cellular pActivity 7.75
- ADRA2A (adrenoceptor alpha 2A): biochemical pActivity 6.28
- DRD3 (dopamine receptor D3): antagonist; biochemical pActivity 8.34; cellular pActivity 8.34
- HTR6 (5-hydroxytryptamine receptor 6): biochemical pActivity 8.52
- ADRB1 (adrenoceptor beta 1): biochemical pActivity 4.66
- ABCB11 (ATP binding cassette subfamily B member 11): biochemical pActivity 4.56
- SLC6A3 (solute carrier family 6 member 3): biochemical pActivity 5.12
- KCNH2 (potassium voltage-gated channel subfamily H member 2): biochemical pActivity 6.42
- HTR3C (5-hydroxytryptamine receptor 3C): inhibitor
- SLC6A2 (solute carrier family 6 member 2): biochemical pActivity 7.32
- GHSR (growth hormone secretagogue receptor): biochemical pActivity 4.82
- DRD2 (dopamine receptor D2): antagonist; biochemical pActivity 8.53; cellular pActivity 8.53; drug target
- CHRM5 (cholinergic receptor muscarinic 5): antagonist
- HTR1F (5-hydroxytryptamine receptor 1F): inhibitor
- HTR3D (5-hydroxytryptamine receptor 3D): inhibitor
- MLNR (motilin receptor): biochemical pActivity 4.72
- AMPC: biochemical pActivity 6.45
- HTR1A (5-hydroxytryptamine receptor 1A): biochemical pActivity 6.96
- CHRM3 (cholinergic receptor muscarinic 3): antagonist
- HTR7 (5-hydroxytryptamine receptor 7): biochemical pActivity 8.25
- CHRM4 (cholinergic receptor muscarinic 4): antagonist
- HTR2A (5-hydroxytryptamine receptor 2A): antagonist
- HTR3A (5-hydroxytryptamine receptor 3A): inhibitor
- HTR1D (5-hydroxytryptamine receptor 1D): inhibitor
- ADORA3 (adenosine A3 receptor): biochemical pActivity 4.66
- PDR5: biochemical pActivity 5.29
- ADRA1A (adrenoceptor alpha 1A): cellular pActivity 8.46
- MC3R (melanocortin 3 receptor): biochemical pActivity 4.69
- HTR3B (5-hydroxytryptamine receptor 3B): inhibitor
- ABCG2 (ATP binding cassette subfamily G member 2 (JR blood group)): cellular pActivity 4.38
- HTR4 (5-hydroxytryptamine receptor 4): inhibitor
- NR1I2 (nuclear receptor subfamily 1 group I member 2): biochemical pActivity 4.84
- TBXA2R (thromboxane A2 receptor): cellular pActivity 5.06
- HRH1 (histamine receptor H1): antagonist; biochemical pActivity 8.43; cellular pActivity 8.43
- CHRM2 (cholinergic receptor muscarinic 2): antagonist; biochemical pActivity 7.22
- PTGS1 (prostaglandin-endoperoxide synthase 1): biochemical pActivity 5.16
- HTR1E (5-hydroxytryptamine receptor 1E): inhibitor
- OPRM1 (opioid receptor mu 1): biochemical pActivity 5.46
- SLC22A1 (solute carrier family 22 member 1): cellular pActivity 4.11
- HTR2B (5-hydroxytryptamine receptor 2B): inhibitor
- HTR3E (5-hydroxytryptamine receptor 3E): inhibitor
- SLC6A4 (solute carrier family 6 member 4): biochemical pActivity 6.68
- HTR2C (5-hydroxytryptamine receptor 2C): inhibitor
- HTR1B (5-hydroxytryptamine receptor 1B): inhibitor
- DRD5 (dopamine receptor D5): cellular pActivity 8.05
